guanyl ribonucleotide binding
Homo sapiens, Harmonizome dataset GO Molecular Function Annotations 2015

Interacting selectively and non-covalently with a guanyl ribonucleotide, any compound consisting of guanosine esterified with (ortho)phosphate or an oligophosphate at any hydroxyl group on the ribose moiety. (Gene Ontology, GO_0032561)

Link: http://amigo.geneontology.org/amigo/term/GO:0032561
Set type: molecular function

Genes (375):
ACSM1, ACSM5, ACSM6, ADSS1, ADSS2, AGAP1, AGAP2, AGAP3, AK3, ANXA6, ARF1, ARF3, ARF4, ARF5, ARF6, ARFIP2, ARFRP1, ARHGAP35, ARHGAP5, ARHGEF5, ARL1, ARL10, ARL11, ARL13A, ARL13B,
ARL14, ARL15, ARL16, ARL2, ARL3, ARL4A, ARL4C, ARL4D, ARL5A, ARL5B, ARL5C, ARL6, ARL8A, ARL8B, ARL9, ATL1, ATL2, ATL3, CDC42, CGAS, CIITA, CNGA1, CNGA2, CNGA3, CNGA4,
CNGB1, CNGB3, CPLANE2, DIRAS1, DIRAS2, DIRAS3, DNAJC27, DNM1, DNM1L, DNM2, DNM3, DRG1, DRG2, EEF1A1, EEF1A2, EEF2, EEFSEC, EFL1, EFTUD2, EHD1, EHD2, EHD3, EHD4, EIF2B1, EIF2B2,
EIF2S3, EIF5, EIF5B, ERAL1, ERAS, ERCC3, FKBP4, FPGT, GBP1, GBP2, GBP3, GBP4, GBP5, GBP6, GBP7, GCH1, GEM, GFM1, GFM2, GIMAP1, GIMAP2, GIMAP4, GIMAP5, GIMAP6, GIMAP7,
GIMAP8, GIMD1, GLUD1, GLUD2, GMPPB, GNA11, GNA12, GNA13, GNA14, GNA15, GNAI1, GNAI2, GNAI3, GNAL, GNAO1, GNAQ, GNAS, GNAT1, GNAT2, GNAT3, GNAZ, GNL1, GNL2, GNL3, GNL3L,
GPN1, GPN2, GPN3, GSPT1, GSPT2, GTPBP1, GTPBP10, GTPBP2, GTPBP3, GTPBP4, GTPBP6, GTPBP8, GUCY1A1, GUCY1A2, GUCY1B1, GUCY2C, GUCY2D, GUCY2F, GUF1, HBS1L, HHAT, HRAS, HSP90AB1, IFT22, IFT27,
INSR, IRGC, IRGM, IRGQ, KRAS, LANCL2, LRRK1, LRRK2, LSG1, MFN1, MFN2, MIEF1, MMAA, MOCS1, MRAS, MTG1, MTG2, MTIF2, MX1, MX2, NIF3L1, NIN, NKIRAS1, NKIRAS2, NME1,
NMUR2, NOA1, NOLC1, NPR1, NPR2, NRAS, NUDT16, NUDT2, NUGGC, OLA1, OPA1, PCK1, PCK2, PDE10A, PDE11A, PDE1A, PDE2A, PDE5A, PDE6C, PDE6G, PDE6H, PRKG1, PRKG2, PRPS2, RAB10,
RAB11A, RAB11B, RAB12, RAB13, RAB14, RAB15, RAB17, RAB18, RAB19, RAB1A, RAB1B, RAB20, RAB21, RAB22A, RAB23, RAB24, RAB25, RAB26, RAB27A, RAB27B, RAB28, RAB29, RAB2A, RAB2B, RAB30,
RAB31, RAB32, RAB33A, RAB33B, RAB34, RAB35, RAB36, RAB37, RAB38, RAB39A, RAB39B, RAB3A, RAB3B, RAB3C, RAB3D, RAB40A, RAB40AL, RAB40B, RAB40C, RAB41, RAB42, RAB43, RAB4A, RAB4B, RAB5A,
RAB5B, RAB5C, RAB6A, RAB6B, RAB6C, RAB7A, RAB7B, RAB8A, RAB8B, RAB9A, RAB9B, RABL2A, RABL2B, RABL3, RABL6, RAC1, RAC2, RAC3, RALA, RALB, RAN, RANBP17, RAP1A, RAP1B, RAP2A,
RAP2B, RAP2C, RAPGEF2, RASD1, RASD2, RASEF, RASL10A, RASL10B, RASL11A, RASL11B, RASL12, REM1, REM2, RERG, RERGL, RHEB, RHEBL1, RHOA, RHOB, RHOBTB1, RHOBTB2, RHOBTB3, RHOC, RHOD, RHOF,
RHOG, RHOH, RHOJ, RHOQ, RHOT1, RHOT2, RHOU, RHOV, RIT1, RIT2, RND1, RND2, RND3, RNF112, RNGTT, RP2, RRAD, RRAGA, RRAGB, RRAGC, RRAGD, RRAS, RRAS2, RTKN, SAR1A,
SAR1B, SCG5, SEPHS1, SEPTIN1, SEPTIN10, SEPTIN11, SEPTIN12, SEPTIN14, SEPTIN2, SEPTIN3, SEPTIN4, SEPTIN5, SEPTIN6, SEPTIN7, SEPTIN8, SEPTIN9, SPAG1, SRL, SRP54, SRPRA, SRPRB, STING1, SUCLG1, SUCLG2, TGM2,
THG1L, TMEM250, TPX2, TRIM23, TUBA1A, TUBA1B, TUBA1C, TUBA3E, TUBA4A, TUBAL3, TUBB, TUBB1, TUBB2A, TUBB2B, TUBB3, TUBB4A, TUBB4B, TUBB6, TUBB8, TUBD1, TUBE1, TUBG1, TUBG2, TUFM, URGCP
